GO term: acetylcholine receptor regulator activity
Species: Homo sapiens
Database: Gene Ontology annotations
Description: Interacting (directly or indirectly) with acetylcholine receptors such that the proportion of receptors in the active form is changed.
Identifier: GO:0030548
Parent terms: is a neurotransmitter receptor regulator activity
Child terms with annotated genes: acetylcholine receptor activator activity (4); acetylcholine receptor inhibitor activity (8)
Aspect: molecular function
Evidence codes: IBA biological aspect of ancestor; IDA direct assay; IEA electronic annotation

Genes annotated directly (10):
- AGRN (agrin): enables, IBA
- LYNX1 (Ly6/neurotoxin 1): enables, IDA PMID:21252236
- LYPD6 (LY6/PLAUR domain containing 6): enables, IEA
- LYPD6B (LY6/PLAUR domain containing 6B): enables, IDA PMID:26586467; IEA; IBA
- PATE1 (prostate and testis expressed 1): enables, IEA
- PATE4 (prostate and testis expressed 4): enables, IDA PMID:18387948
- PSCA (prostate stem cell antigen): enables, IBA
- SLURP2 (secreted LY6/PLAUR domain containing 2): enables, IDA PMID:27485575
- SPDYE11 (speedy/RINGO cell cycle regulator family member E11): enables, IDA PMID:27789755
- TMEM35A (transmembrane protein 35A): enables, IDA PMID:26875622; IDA PMID:27789755; IDA PMID:28445721; IDA PMID:32783947; 2 more

Further genes annotated to more specific terms (9):
APP, CDK5, LY6E, LY6G6D, LY6G6E, LY6H, LY6S, LYPD1, SLURP1
